hemihypertrophy
Homo sapiens, Harmonizome dataset HPO Gene-Disease Associations

Overgrowth of only one side of the body. (Human Phenotype Ontology, HP_0001528)

Link: http://compbio.charite.de/hpoweb/showterm?id=HP:0001528
Set type: phenotype
Association: gene-phenotype associations by mapping disease genes to disease phenotypes
Measurement: association by data aggregation

Genes (7):
- AKT1 (AKT serine/threonine kinase 1)
- AKT2 (AKT serine/threonine kinase 2)
- CDKN1C (cyclin dependent kinase inhibitor 1C)
- H19 (H19 imprinted maternally expressed transcript)
- KCNQ1OT1 (KCNQ1 opposite strand/antisense transcript 1)
- NSD1 (nuclear receptor binding SET domain protein 1)
- PIK3CA (phosphatidylinositol-4,5-bisphosphate 3-kinase catalytic subunit alpha)
